Organism: Homo sapiens
Source: MSigDB 2026.2.Hs, GO biological process

Members (55):
CXCL11, PDPK1, F2RL3, NPSR1, TOR2A, CXCL10, THY1, CXCL9, BDKRB1, IL13, TRPC1, CX3CL1, MIR1-1, PPP3R1, CD4, F2, LACRT, DRD1, CXCR3, PLA2G1B, AKAP5, AKAP6, NTSR1, CD19, APLNR,
ASPH, CEMIP, PPP3R2, PPP3CC, P2RX2, XCL1, MS4A1, SRI, PPP3CA, TRPC3, CACNB2, CAPN3, F2R, P2RX7, PLCG1, GPER1, GSTO1, GRM6, PPP3CB, P2RY6, P2RX4, CAV1, CASQ1, P2RX3, ADCYAP1R1,
P2RX5, G6PD, P2RX1, SNCA, GRIN1

Gene set: GOBP_POSITIVE_REGULATION_OF_CALCIUM_ION_TRANSMEMBRANE_TRANSPORT
positive regulation of calcium ion transmembrane transport
Exact source: GO:1904427
